Skeletal dysplasia (part 2 of 3)
Homo sapiens, PanelApp Australia gene panels (green: diagnostic grade; amber: borderline; red: low evidence)

This panel contains genes associated with skeletal dysplasias. It has been compared against the Genomics England PanelApp 'Skeletal dysplasia' panel V8.6, with all discrepancies reviewed and resolved (January 2026). Depending on the specific clinical features present, consider applying the Osteogenesis Imperfecta, Osteoporosis and Osteopetrosis, and Hypophosphataemia or rickets panels.

Parent terms: is a Skeletal disorders

Genes on the panel, continued:
- TALDO1: green, (biallelic; Transaldolase deficiency 606003) PMID:25388407 PMID:26238251
- GLB1: green, (biallelic; GM1-gangliosidosis, type II 230600; GM1-gangliosidosis, type III 230650)
- MAN2B1: green, (biallelic; Mannosidosis, alpha-, types I and II 248500)
- RNU12 (RNA, U12 small nuclear): green, (biallelic; Craniosynostosis-anal anomalies-porokeratosis syndrome MONDO:0011287) PMID:34085356
- FGFR2: green, (monoallelic; Craniosynostosis, nonspecific Crouzon syndrome 123500; Pfeiffer syndrome 101600) PMID:29848297 PMID:32879300
- LMBR1: green, (both monoallelic and biallelic; Laurin-Sandrow syndrome 135750; Polydactyly, preaxial type II 174500) PMID:11090342 PMID:26749485
- GLI3: green, (monoallelic; {Hypothalamic hamartomas, somatic} 241800; Polydactyly, postaxial, types A1 and B 174200)
- IDUA: green, (biallelic; Mucopolysaccharidosis Is 607016; Mucopolysaccharidosis Ih/s 607015)
- RIGI (RNA sensor RIG-I): green, (monoallelic; Singleton-Merten syndrome 2, MIM# 616298) PMID:25620203 PMID:30574673
- PRKACB: green, (monoallelic; Cardioacrofacial dysplasia 2, MONDO:0030877) PMID:33058759
- TRMT10A: red, (Microcephaly, short stature and impaired glucose metabolism, 616033)
- DNMT3A: green, (monoallelic; Heyn-Sproul-Jackson syndrome, MIM# 618724) PMID:24614070
- POP1 (POP1 ribonuclease P/MRP subunit): green, (biallelic; Anauxetic dysplasia 2, 617396) PMID:27380734 PMID:28067412
- PAM16: green, (biallelic; Spondylometaphyseal dysplasia, Megarbane-Dagher-Melike type  613320) PMID:27354339 PMID:24786642
- SMARCE1: green, (monoallelic; Coffin-Siris syndrome 5, MIM# 616938) PMID:23377182 PMID:22426308
- DYNC2I2 (dynein 2 intermediate chain 2): green, (biallelic; Short-rib thoracic dysplasia 11 with or without polydactyly, 615633)
- SKI: green, (monoallelic; Shprintzen-Goldberg syndrome 182212)
- TRIM37: green, (biallelic; Mulibrey nanism, MIM# 253250) PMID:10888877 PMID:12754710
- CCN2 (cellular communication network factor 2): amber, (biallelic; Kyphomelic dysplasia MONDO:0008881; Spondyloepimetaphyseal dysplasia MONDO:0100510) PMID:39506047
- LYSET: green, (biallelic; Dysostosis multiplex, Ain-Naz type 619345) PMID:33252156 PMID:40171858
- RUNX2: green, (monoallelic; Cleidocranial dysplasia, forme fruste, dental anomalies only 119600; Metaphyseal dysplasia with maxillary hypoplasia with or without brachydactyly 156510)
- BMPER: green, (biallelic; Diaphanospondylodysostosis 608022)
- MMP14: amber, (biallelic; Winchester syndrome 277950) PMID:29741626 PMID:22922033
- CHST11: amber, (biallelic; Osteochondrodysplasia, brachydactyly, and overlapping malformed digits, MIM#	618167) PMID:26436107 PMID:29514872
- NADSYN1: green, (biallelic; Vertebral, cardiac, renal, and limb defects syndrome 3, MONDO:0030077; Vertebral, cardiac, renal, and limb defects syndrome 3, OMIM:618845) PMID:31883644
- AFF3: green, (monoallelic; KINSSHIP syndrome, MIM# 619297) PMID:31388108 PMID:33961779
- GPX4: green, (biallelic; Spondylometaphyseal dysplasia, Sedaghatian type MIM#250220) PMID:24706940 PMID:32827718
- CENPE: red, (biallelic; Microcephaly 13, primary, autosomal recessive (MIM#616051)) PMID:24748105 PMID:30086807
- SP7: green, (biallelic; Osteogenesis imperfecta, type XII 613849) PMID:29382611 PMID:2057926
- BGN: green, (x-linked; Spondyloepimetaphyseal dysplasia, X-linked - MIM# 300106) PMID:27236923
- UFSP2: green, (monoallelic; Hip dysplasia, Beukes type, MIM#142669; Spondyloepimetaphyseal dysplasia, Di Rocco type, MIM# 617974) PMID:28892125 PMID:26428751
- MESP2: green, (biallelic; Spondylocostal dysostosis 2, autosomal recessive 608681) PMID:15122512 PMID:18485326
- PDIA6: green, (biallelic; multiple congenital anomalies, MONDO:0019042, PDIA6-related) PMID:40974269 PMID:35856135
- NLRP3: green, (monoallelic; Chronic infantile neurologic cutaneous articular syndrome (CINA) - 607115; CINCA (Infantile-onset multisystem inflammatory disease) 607115)
- RBBP8: green, (biallelic; Jawad syndrome, MIM#251255; Seckel syndrome 2, MIM#606744) PMID:21998596 PMID:34270086
- ETF1: red, (unknown) PMID:19631775
- MAFB: green, (monoallelic; Multicentric carpotarsal osteolysis syndrome 166300) PMID:30430035 PMID:30305815
- B3GAT3 (beta-1,3-glucuronyltransferase 3): green, (biallelic; Larsen alike phenotype  (skd incl); Multiple joint dislocations, short stature, craniofacial dysmorphism, and congenital heart defects, 245600)
- SMO: green, (biallelic; Microcephaly, congenital heart disease, polydactyly, aganglionosis; Pallister-Hall-like syndrome	, MIM#241800) PMID:32413283
- PEX7: green, (biallelic; Rhizomelic CDP type 1; Rhizomelic chondrodysplasia punctata, type 1, 215100) PMID:28742517 PMID:7719337
- CLCN7: green, (both monoallelic and biallelic; Osteopetrosis, autosomal recessive 4 611490; Osteopetrosis, autosomal dominant 2 166600) PMID:31155284
- PDE3A: green, (monoallelic; Hypertension and brachydactyly syndrome, 112410) PMID:25961942 PMID:9696728
- TTC21B (tetratricopeptide repeat domain 21B): green, (biallelic; SRTD4; Asphyxiating Thoracic Dystrophy)
- IFT52: green, (biallelic; SHORT-RIB THORACIC DYSPLASIA 16 WITH OR WITHOUT POLYDACTYLY, SRTD16 #617102) PMID:26880018 PMID:30242358
- PSPH: green, (biallelic; Phosphoserine phosphatase deficiency 614023)
- B9D1: green, (biallelic; Ciliopathy, MONDO:0005308, B9D1-related) PMID:24886560 PMID:21493627
- EFL1: green, (biallelic; 617941 SHWACHMAN-DIAMOND SYNDROME 2; SDS2)
- HSPG2: green, (biallelic; Dyssegmental dysplasia, Rolland-Desbuquois type (MONDO:0009139); Dyssegmental dysplasia, Silverman-Handmaker type 224410) PMID:38424183 PMID:11101850
- ACP5: green, (biallelic; Spondyloenchondrodysplasia with immune dysregulation MIM#607944) PMID:26854080 PMID:26951490
- EIF2AK3: green, (biallelic; Wolcott-Rallison syndrome 226980; Wolcott-Rallison syndrome	226980)
- ALPL: green, (both monoallelic and biallelic (but biallelic mutations cause a more severe disease form); Hypophosphatasia, adult 146300 (AD, AR); Hypophosphatasia, childhood 241510 AR) PMID:3174660 PMID:1409720
- MYH3: green, (both monoallelic and biallelic; Arthrogryposis, distal, type 2A (Freeman-Sheldon) 193700; Arthrogryposis, distal, type 2B3 (Sheldon-Hall) 618436) PMID:16642020 PMID:29805041
- CREB3L1: green, (biallelic; Osteogenesis imperfecta, type XVI 616229) PMID:25007323 PMID:28817112
- GUSB: green, (biallelic; Mucopolysaccharidosis VII 253220)
- TRPV4: green, (monoallelic; Digital arthropathy-brachydactyly, familial 606835; Parastremmatic dwarfism 168400)
- RFT1: green, (biallelic; Congenital disorder of glycosylation, type In 612015)
- SRP54 (signal recognition particle 54): red, (biallelic; 618752 NEUTROPENIA, SEVERE CONGENITAL, 8, AUTOSOMAL DOMINANT; SCN8)
- COL27A1: green, (biallelic; OMIM #615155 Steel Syndrome) PMID:24986830 PMID:28276056
- RBM8A: green, (biallelic; Thrombocytopenia-absent radius syndrome 274000)
- TRIP11 (thyroid hormone receptor interactor 11): green, (biallelic; Achondrogenesis, type IA 200600; Achondrogenesis, type IA	200600)
- OAT: red, (Gyrate atrophy of choroid and retina with or without ornithinemia 258870)
- STT3A: green, (both monoallelic and biallelic; Congenital disorder of glycosylation, type Iw MIM#615596) PMID:23842455
- HOXD13: green, (monoallelic; Brachydactyly, type E 113300; Brachydactyly, type D 113200) PMID:17236141 PMID:12649808
- EFTUD2: green, (monoallelic; Mandibulofacial dysostosis, Guion-Almeida type 610536) PMID:16760738 PMID:22305528
- MCM5 (minichromosome maintenance complex component 5): red, (biallelic; Meier-Gorlin syndrome 8, MIM#	617564) PMID:28198391
- BANF1: red, (biallelic; Nestor-Guillermo progeria syndrome	614008)
- FAM20B: green, (biallelic; Desbuquois dysplasia MONDO:0015426) PMID:30847897 PMID:30105814
- NEU1: green, (biallelic; Sialidosis, type I 256550; Sialidosis, type II 256550)
- CHST3: green, (biallelic; Spondyloepiphyseal dysplasia with congenital joint dislocations (recessive Larsen syndrome) 143095)
- PIGT: green, (biallelic; Multiple congenital anomalies-hypotonia-seizures syndrome 3 615398) PMID:28327575 PMID:29868109
- RECQL4: green, (biallelic; Rothmund-Thomson syndrome 268400; Baller-Gerold syndrome 218600)
- DNA2: green, (both monoallelic and biallelic (but biallelic mutations cause a more severe disease form); Rothmund-Thomson syndrome, type 4, MIM# 620819; Seckel syndrome 8, MIM#615807) PMID:24389050 PMID:31045292
- TMEM38B: green, (biallelic; Osteogenesis imperfecta, type XIV  615066; osteogenesis imperfecta)
- MAP3K20: green, (both monoallelic and biallelic; split-foot malformation-mesoaxial polydactyly syndrome, MONDO:0014816) PMID:39648035 PMID:38451290
- SMAD6: green, (monoallelic; {Radioulnar synostosis, nonsyndromic}	179300) PMID:31138930
- MIR140: amber, (monoallelic; Spondyloepiphyseal dysplasia, Nishimura type, MIM#	618618) PMID:30804514 PMID:31633310
- SMAD4 (SMAD family member 4): green, (monoallelic; Myhre syndrome 139210; Myhre syndrome	139210)
- TGFB2: green, (monoallelic; Loeys-Dietz syndrome 4, MIM# 614816; Camurati-Engelmann disease 2, MIM# 606631) PMID:39014191 PMID:40204055
- DHODH: green, (biallelic; Miller syndrome (postaxial acrofacial dysostosis) 263750)
- FBXW4 (F-box and WD repeat domain containing 4): red, (unknown; Split-hand/foot malformation 3 syndrome 246560) PMID:19584065 PMID:18067070
- POLR1C: green, (biallelic; Treacher Collins syndrome 3 248390)
- DLX3: green, (monoallelic; Tricho-dento-osseous syndrome, MONDO:0008592)
- COL2A1: green, (both monoallelic and biallelic; Osteoarthritis with mild chondrodysplasia 604864; Czech dysplasia 609162) PMID:31755234 PMID:15895462
- PISD: green, (biallelic; Liberfarb syndrome MIM#	618889; Spondylometaphyseal dysplasia with large epiphyses, MONDO:0100510) PMID:30488656 PMID:31263216
- ERF: green, (monoallelic; Craniosynostosis 4 600775; Chitayat syndrome - 617180) PMID:23354439 PMID:26097063
- SALL4: green, (monoallelic; IVIC syndrome 147750; Okihiro (Duane-radial ray) syndrome 607323)
- WDPCP: green, (biallelic; ?Bardet-Biedl syndrome 15, 615992; ?Congenital heart defects, hamartomas of tongue, and polysyndactyly 217085) PMID:28289185 PMID:27158779
- COLEC10: red, (3MC syndrome 3 -248340) PMID:28301481
- TMEM216: green, (biallelic; Meckel syndrome 2 603194; Joubert syndrome 2 608091)
- HSPA9: green, (biallelic; Even-plus syndrome, MONDO:0014801) PMID:26598328 PMID:32869452
- SLC17A5: green, (biallelic; Sialic acid storage disorder, infantile 269920)
- BBS10: green, (biallelic; Bardet Biedl syndrome 10, 615987; Polydactyly)
- CREBBP: green, (monoallelic; Rubinstein-Taybi syndrome	180849; Rubinstein-Taybi syndrome 180849)
- SH3PXD2B: green, (biallelic; Frank-ter Haar syndrome 249420)
- MMP9: green, (both monoallelic and biallelic; 613073METAPHYSEAL ANADYSPLASIA 2; Metaphyseal anadysplasia 2 613073) PMID:28342220 PMID:19615667
- LOXL3: red, (biallelic; Stickler syndrome) PMID:25663169
- AMER1: green, (x-linked; Osteopathia striata with cranial sclerosis, MIM# 300373) PMID:20209645 PMID:19079258
- EXTL3: green, (biallelic; Immunoskeletal dysplasia with neurodevelopmental abnormalities 	617425; Immunoskeletal dysplasia with neurodevelopmental abnormalities 617425) PMID:28132690 PMID:28148688
- EVC2 (EvC ciliary complex subunit 2): green, (both monoallelic and biallelic; Ellis-van Creveld syndrome 225500; Weyers acrofacial dysostosis 193530) PMID:23220543
- SLC34A3: green, (biallelic; Hypophosphatemic rickets with hypercalciuria 241530)
- TRAPPC2: green, (x-linked; Spondyloepiphyseal dysplasia tarda, MIM# 313400) PMID:10431248 PMID:14755465
- TBX5: green, (monoallelic; Holt-Oram syndrome 142900)
- CYP26B1 (cytochrome P450 family 26 subfamily B member 1): green, (biallelic; Craniosynostosis with radiohumeral fusions and other skeletal and craniofacial anomalies, MIM# 614416) PMID:27410456 PMID:22019272
- DDR2: green, (biallelic; Spondyloepimetaphyseal dysplasia-short limb-abnormal calcification syndrome, MONDO:0010077)
- MTAP: amber, (monoallelic; Diaphyseal medullary stenosis with malignant fibrous histiocytoma, MIM# 112250) PMID:22464254
- COL9A1: green, (biallelic; Stickler syndrome, type IV 614134; Epiphyseal dysplasia, multiple, 6 614135) PMID:16909383 PMID:21421862
- IHH: green, (both monoallelic and biallelic; Acrocapitofemoral dysplasia 607778; Brachydactyly, type A1 112500)
- SPECC1L: red, (other; Facial clefting, oblique, 1 600251; Opitz GBBB syndrome, type II 145410) PMID:26111080
- PLCB3: red, (biallelic; Spondylometaphyseal dysplasia with corneal dystrophy, MIM#	618961) PMID:29122926
- NPHP3: red, (biallelic; Meckel syndrome 7 267010)
- PLCB4 (phospholipase C beta 4): green, (both monoallelic and biallelic; Auriculocondylar syndrome 2A, MIM# 614669; Auriculocondylar syndrome 2B, MIM# 620458) PMID:22560091 PMID:23315542
- SPARC: green, (biallelic; Osteogenesis imperfecta, type XVII 616507) PMID:26027498
- PIN1: red, (unknown; No phenotype associated with this gene) PMID:24569166
- SLC10A7: green, (biallelic; skeletal dysplasia and amelogenesis imperfecta; Short stature, amelogenesis imperfecta, and skeletal dysplasia with scoliosis 618363) PMID:30082715
- IKBKG: green, (x-linked; Ectodermal, dysplasia, anhidrotic, lymphedema and immunodeficiency 300301; Incontinentia pigmenti 308300)
- CEP120: green, (biallelic; Joubert syndrome 213300; Short-rib thoracic dysplasia 13 with or without polydactyly 616300) PMID:27208211
- EXOC6B: green, (biallelic; Spondyloepimetaphyseal dysplasia with joint laxity MONDO:0019675) PMID:26669664 PMID:30284759
- ANO5: green, (monoallelic; Disproportionate Short Stature; Osteogenesis Imperfecta and Decreased Bone Density) PMID:28176803 PMID:32112655
- IDS: green, (x-linked; Mucopolysaccharidosis II 309900)
- KIF5B: green, (monoallelic; Kyphomelic dysplasia, Itai-Ikegawa type, MIM# 621644)
- GNPAT (glyceronephosphate O-acyltransferase): green, (biallelic; RCDP2; Rhizomelic Chondrodysplasia Punctata)
- TREM2: green, (biallelic; Nasu-Hakola disease 221770)
- COPB2: green, (monoallelic; Osteoporosis, childhood- or juvenile-onset, with developmental delay, MIM# 619884) PMID:34450031
- FGF10: green, (monoallelic; LADD syndrome 149730)
- FLNB: green, (both monoallelic and biallelic; Atelosteogenesis, type I 108720; Spondylocarpotarsal synostosis syndrome 272460) PMID:22190451 PMID:29566257
- NSDHL (NAD(P) dependent 3-beta-hydroxysteroid dehydrogenase NSDHL): green, (x-linked; CK syndrome 300831; Congenital hemidysplasia, ichthyosis, limb defects (CHILD) syndrome 308050)
- NPR2: green, (both monoallelic and biallelic; Short stature with nonspecific skeletal abnormalities 616255; Epiphyseal chondrodysplasia, Miura type 615923)
- DACT1: red, (monoallelic; ?Townes-Brocks syndrome 2,617466; TBS2) PMID:22610794 PMID:19701191
- WDHD1: green, (biallelic; microcephalic osteodysplastic primordial dwarfism, MONDO:0000060) PMID:41962535
- BBS9 (Bardet-Biedl syndrome 9): green, (biallelic; Polydactyly; Bardet Biedl syndrome 9, 615986)
- BPNT2: green, (biallelic; Chondrodysplasia with joint dislocations, GPAPP type 614078)
- IFT43: green, (biallelic; Short-rib thoracic dysplasia 18 with polydactyly  - 617866; ?Cranioectodermal dysplasia 3 - 614099) PMID:24027799 PMID:22791528
- VPS33A: green, (biallelic; Mucopolysaccharidosis-plus syndrome (MIM#617303)) PMID:28013294 PMID:27547915
- MIMS1: green, (biallelic; Spondyloepimetaphyseal dysplasia with tracheal stenosis and ectodermal dysplasia, OMIM:621650) PMID:42410297
- DYNC2LI1: green, (biallelic; SRTD15 #617088; SHORT-RIB THORACIC DYSPLASIA 15 WITH POLYDACTYLY)
- ZRSR2: green, (x-linked; Orofaciodigital syndrome XXI, MIM# 301132) PMID:38158857
- BBS2: green, (biallelic; Polydactyly; Bardet-Biedl syndrome 2, 615981)
- BMPR1B: green, (both monoallelic and biallelic; Brachydactyly, type A1, D 616849; Acromesomelic dysplasia, Demirhan type 609441)
- LFNG: green, (biallelic; Spondylocostal dysostosis 3, autosomal recessive MIM#609813) PMID:9690472 PMID:16385447
- ASXL1: green, (monoallelic; Bohring-Opitz syndrome 605039)
- IFT88: red, (unknown) PMID:23034798
- IFT74: green, (biallelic; Jeune syndrome (MONDO:0018770), IFT74-related)
- RNU4ATAC (RNA, U4atac small nuclear): green, (biallelic; Microcephalic osteodysplastic primordial dwarfism, type I 210710; Roifman syndrome 616651)
- BHLHA9: green, (biallelic; Syndactyly, mesoaxial synostotic, with phalangeal reduction 609432)
- CCDC134: green, (biallelic; Osteogenesis imperfecta, type XXII, MIM#619795) PMID:32181939 PMID:34204301
- FERMT3: green, (biallelic; (Moderate osteopetrosis) Kilic SS et al. The clinical spectrum of leukocyte adhesion deficiency (LAD) III due to defective CalDAG-GEF1. J Clin Immunol. 2009 Jan) PMID:18709451
- EZH2: green, (monoallelic; Weaver syndrome)
- FGF4 (fibroblast growth factor 4): amber, (biallelic; Short-rib thoracic dysplasia 22 without polydactyly, MIM# 621260) PMID:40259859
- LBR: green, (biallelic; Pelger-Huet anomaly with mild skeletal anomalies 618019; Greenberg skeletal dysplasia 215140)
- SH3BP2: green, (monoallelic; Cherubism 118400) PMID:11381256 PMID:22640988
- MET (MET proto-oncogene, receptor tyrosine kinase): amber, (monoallelic; {Osteofibrous dysplasia, susceptibility to}	607278) PMID:26637977
- TGFB1: green, (monoallelic; Camurati-Engelmann disease	131300; Camurati-Engelmann disease 131300)
- IFT172: green, (biallelic; Short-rib thoracic dysplasia 10 with or without polydactyly, 615630; SRTD10)
- RSPO2: green, (biallelic; Tetraamelia syndrome 2, MIM# 618021) PMID:29769720 PMID:32457899
- RMP64: green, (biallelic; Anauxetic dysplasia 3, MIM618853) PMID:26633546 PMID:29620724
- PCYT1A: green, (biallelic; Spondylometaphyseal dysplasia with cone-rod dystrophy 608940; Spondylometaphyseal dysplasia with cone-rod dystrophy	608940)
- COG4: green, (monoallelic; Saul-Wilson syndrome, OMIM #618150) PMID:30290151
- MYO18B: green, (biallelic; Klippel-Feil syndrome 4, autosomal recessive, with myopathy and facial dysmorphism, MIM# 616549) PMID:25748484 PMID:27858739
- HOXA13: green, (monoallelic; Guttmacher syndrome 176305; Hand-foot-uterus syndrome 140000)
- DVL2: amber, (monoallelic; Robinow syndrome MONDO:0019978) PMID:35047859 PMID:33599851
- KAT6B: green, (monoallelic; SBBYSS syndrome 603736; GTPTS,Ohdo)
- TCTN2: green, (biallelic; Meckel syndrome 8 613885; Joubert syndrome 24 616654)
- HAPLN1: red, (biallelic; Skeletal dysplasia, MONDO:0018230, HAPLN1-related) PMID:42381221
- AFF4: green, (monoallelic; CHOPS syndrome MIM#616368) PMID:25730767 PMID:31058441
- PTPRQ: red, (Short stature, onychodysplasia, facial dysmorphism, and hypotrichosis, 614813)
- GLI1: green, (both monoallelic and biallelic; Postaxial polydactyly MONDO:0020927, GLI1-related; Polydactyly, postaxial, type A8 MIM#618123) PMID:34721536 PMID:31621941
- TGDS: red, (biallelic; Catel-Manzke syndrome 616145) PMID:25480037
- TNFRSF11A: green, (both monoallelic and biallelic; Osteolysis, familial expansile 174810; Paget disease of bone 2, early-onset 602080) PMID:18606301 PMID:32048120
- EFNB1 (ephrin B1): green, (other; Craniofrontonasal dysplasia, MIM#	304110) PMID:15166289
- NEK1: green, (biallelic; Short rib thoracic dysplasia 6 with or without polydactyly - 263520; Short rib-polydactyly syndrome, type IIA, 263520)
- SCARF2: green, (biallelic; Van den Ende-Gupta syndrome 600920)
- LIFR: green, (biallelic; Stuve-Wiedemann syndrome/Schwartz-Jampel type 2 syndrome 601559)
- WLS: red, (biallelic; Zaki syndrome, MONDO:0859209) PMID:40618129 PMID:34587386
- POLR1A: green, (monoallelic; Acrofacial dysostosis, Cincinnati type 616462) PMID:25913037
- TBX2: green, (monoallelic; Vertebral anomalies and variable endocrine and T-cell dysfunction - MIM#618223) PMID:29726930 PMID:23727221
- ROR2: green, (both monoallelic and biallelic; Brachydactyly, type B1 113000; Robinow syndrome, autosomal recessive 268310)
- GALNT3: green, (biallelic; Tumoral calcinosis, hyperphosphatemic, familial I 211900; Familial hyperphosphatemic tumoral calcinosis/Hyperphosphatemic hyperostosis syndrome 211900)
- OSTM1: green, (biallelic; Osteopetrosis, autosomal recessive 5 259720)
- ARSK: green, (biallelic; Mucopolysaccharidosis MONDO:0019249, ARSK-related) PMID:34916232 PMID:32856704
- TYROBP: green, (biallelic; Nasu-Hakola disease 221770)
- KIF24: green, (biallelic; Skeletal dysplasia MONDO:0018230, KIF24 related) PMID:35748595
- PLEKHM1: green, (both monoallelic and biallelic; Osteopetrosis, autosomal recessive 6 - 611497; Osteopetrosis, autosomal recessive 6 611497) PMID:17997709 PMID:17404618
- NMNAT1 (nicotinamide nucleotide adenylyltransferase 1): amber, (biallelic; Spondyloepiphyseal dysplasia, sensorineural hearing loss, intellectual disability, and Leber congenital amaurosis (SHILCA), MIM#619260)
- TXNDC15: green, (biallelic; Meckel syndrome 14, MIM# 619879) PMID:41518077 PMID:39679447
- PRKAR1A: green, (both monoallelic and biallelic; Pigmented nodular adrenocortical disease, primary, 1 610489; Acrodysostosis 1, with or without hormone resistance 101800)
- HDAC6: red, (x-linked; chondrodysplasia MONDO:0022723) PMID:20181727
- DNAJC21: green, (biallelic; 617052 BONE MARROW FAILURE SYNDROME 3; BMFS3)
- SLC25A24: green, (monoallelic; Fontaine progeroid syndrome, MIM#612289) PMID:29100093 PMID:29100094
- FAM20C: green, (biallelic; Raine syndrome 259775)
- EN1: green, (biallelic; ENDOVE syndrome, limb-only type, MIM# 619217; ENDOVE syndrome, limb-brain type, MIM# 619218) PMID:33568816
- GBA1: green, (biallelic; Gaucher disease, MONDO:0018150) PMID:20301446
- CHST14: green, (biallelic; Ehlers-Danlos syndrome, musculocontractural type 1 601776)
- TBCE: green, (biallelic; Hypoparathyroidism-retardation-dysmorphism syndrome 241410; Kenny-Caffey syndrome, type 1 244460.)
- PITX1: green, (monoallelic; Liebenberg syndrome 186550; Clubfoot, congenital, with or without deficiency of long bones and/or mirror-image polydactyly 119800) PMID:23587911 PMID:23022097
- TMEM53: green, (biallelic; Primary Bone Dysplasia MONDO: 0018230)
- SMARCAL1: green, (biallelic; Schimke immunoosseous dysplasia	242900; Schimke immunoosseous dysplasia 242900)
- DSE: green, (biallelic; Ehlers-Danlos syndrome, musculocontractural type 2 - MIM#615539) PMID:28306229 PMID:23704329
- SEC24D: green, (biallelic; Cole-Carpenter syndrome; SYNDROMIC OSTEOGENESIS IMPERFECTA) PMID:25683121
- PIK3C2A: green, (biallelic; Oculoskeletodental syndrome 618440) PMID:31034465
- GHR: green, (both monoallelic and biallelic; increased responsiveness to growth hormone 604271; {Hypercholesterolemia, familial, modification of}, 143890)
- ANKRD11: green, (monoallelic; KBG syndrome 148050)
- FN1: green, (monoallelic; Spondylometaphyseal dysplasia, corner fracture type 184255) PMID:29100092 PMID:30599297
- IFT81: green, (biallelic; Short-rib thoracic dysplasia 19 with or without polydactyly -617895; Short-Rib Polydactyly Syndrome) PMID:27666822 PMID:30080953
- CSGALNACT1: green, (biallelic; Skeletal dysplasia, mild, with joint laxity and advanced bone age, MIM# 618870) PMID:31705726 PMID:31325655
- CEP290: green, (biallelic; Bardet-Biedl syndrome 14 615991; Leber congenital amaurosis 10)
- WDR19: green, (biallelic; Short-rib thoracic dysplasia 5 with or without polydactyly, 614376; Asphyxiating thoracic dystrophy 5, 614376) PMID:24504730 PMID:22019273
- FOXC1: red, (monoallelic) PMID:27193493
- LEMD2: green, (monoallelic; Marbach-Rustad progeroid syndrome MONDO:0859147) PMID:38757373 PMID:37867468
- RAD21: amber, (monoallelic; Cornelia de Lange syndrome 4 614701) PMID:22633399 PMID:27620904
- BBS12 (Bardet-Biedl syndrome 12): green, (biallelic; Bardet Biedl syndrome 12, 615989; Polydactyly)
- WNT10B: green, (biallelic; Split-hand/foot malformation 6 225300) PMID:24211389
